Relations of Homo sapiens CGN in MSigDB transcription factor motif sets, through Pathway Commons

CGN has its expression controlled by ATP12A; CEBPA; ESRRA; GFI1; HNF1A; HNF4A; HOXA4; LEF1; MYC; PAX4; SP1; TCF4; TEAD1; VSX1.